Small Geniculate Ganglion MP:0001083
Mus musculus, Enrichr library MGI Mammalian Phenotype Level 4 2024

Set type: genes associated with a phenotype
Resource: http://www.informatics.jax.org/

Genes (9):
- Bdnf (brain derived neurotrophic factor)
- Chrd (chordin)
- Hoxa1 (homeobox A1)
- Hoxb2 (homeobox B2)
- Ntf3 (neurotrophin 3)
- Ntf5 (neurotrophin 5)
- Ntrk2 (neurotrophic tyrosine kinase, receptor, type 2)
- Phox2a (paired-like homeobox 2a)
- Pou4f1 (POU domain, class 4, transcription factor 1)
